Organism: Rattus norvegicus
Source: Gene Ontology annotations
Aspect: molecular function
Evidence codes: IBA biological aspect of ancestor; IDA direct assay; IEA electronic annotation; ISO sequence orthology; ISS sequence or structural similarity

Genes annotated directly (17):
- Anp32e (acidic nuclear phosphoprotein 32 family member E): enables, ISS; IBA; ISO
- Chd8 (chromodomain helicase DNA binding protein 8): enables, ISS; IBA; IEA; ISO
- Ezh1 (enhancer of zeste 1 polycomb repressive complex 2 subunit): contributes to, ISO
- Gk (glycerol kinase): enables, IDA PMID:2912694
- Hdac4: contributes to, ISO
- Hjurp (Holliday junction recognition protein): enables, IEA; IBA; ISO
- Nasp (nuclear autoantigenic sperm protein): enables, ISS; IBA; IEA; ISO
- Ncapd3 (non-SMC condensin II complex, subunit D3): enables, IBA; IEA
- Nucleolin (nucleolin multifunctional protein): enables, IDA PMID:8424749
- Rnf168 (ring finger protein 168): enables, ISS; IEA; ISO
- Rnf8 (ring finger protein 8): enables, ISS; IBA; IEA; ISO
- Sfmbt1 (Scm-like with four mbt domains 1): enables, IEA; ISS; IBA; ISO
- Sfmbt2 (Scm-like with four mbt domains 2): enables, IEA; IBA; ISO
- Smarca5 (SNF2 related chromatin remodeling ATPase 5): contributes to, IEA; ISO
- Tonsl (tonsoku-like, DNA repair protein): enables, ISS; IEA; ISO
- Tspy1 (testis specific protein, Y-linked 1): enables, IDA PMID:16996029; IBA
- Usp16 (ubiquitin specific peptidase 16): enables, ISS; IEA; ISO

Genes annotated directly: enables, IBA (33):
AABR07025089.1 AABR07055527.1 Anp32a Atad2 Atad2b Chd3 Chd4 Chd6 Chd7 Ino80 L3mbtl4 LOC134479967 LOC317165 Nap1l1 Nap1l3 Nap1l4 Nap1l6 Npm3 Phc1 Phc2 Ptmal3 Ptms Samd7 Sbno1 Sbno2
Set Setl2 Setsip Smarcc1 Srcap Ssrp1 Tspyl2 Tspyl5

Genes annotated directly: enables, IEA (4):
- Smarca2 (SWI/SNF related BAF chromatin remodeling complex subunit ATPase 2)
- Hat1
- Jak2 (Janus kinase 2)
- Smarca4 (SWI/SNF related BAF chromatin remodeling complex subunit ATPase 4)

Genes annotated directly: enables, IBA; ISO (11):
Mysm1, Npm1, Rbbp4, L3mbtl2, Chd5, Rbbp4l1, Asf1a, Anp32b, Dek, Ptma, L3mbtl1

Genes annotated directly: enables, IEA; ISO (40):
Snca, Wdtc1, H2bc1, Kdm1b, Ezh2, Prmt7, Rbbp5, Brd7, Wrap53, Rag1, Mcm2, Vps72, Coprs, Uhrf2, Mllt10, Ipo9, Rnf20, Daxx, Vrk1, Mllt3, Sap30l, Prmt6, Noc2l, Hpf1, Ctcfl1,
Supt6h, Morc2, Zzef1, Zzz3, Dtx3l, Parp9, Usp49, Kdm5b, Sart3, Rcc1, Pih1d1, Mllt6, Kmt5c, Mcm3ap, Ipo7

Genes annotated directly: enables, ISO (50):
Apbb1 Aplf Asf1b Baz2a Bcas3 Brdt Chd2 Ctsl Dnajc9 Fh H2ac1 H2ac10 H2ac12 H2ac18 H2ac20 H2ac21 H2ac23 H2ac25 H2ac4 H2aj H2ax Hdac2 Hils1 Hinfp Hira
Hist1h2ac Hist1h2af Hist1h2ah Hist1h2ai hist1h2ail2 Hist1h2al1 Hist1h2an Hist2h2aa2 Kdm5a LOC100910554 Nap1l2 Nbn Phf14 Sirt1 Sphk2 Stat1 Stat4 Stpg4 Tbl1x Tbl1xr1 Tnks Usp3 Usp51 Zfp689 Znhit1

Genes annotated directly: enables, IBA; IEA; ISO (9):
- Aire (autoimmune regulator)
- Baz1b (bromodomain adjacent to zinc finger domain, 1B)
- Ncapd2 (non-SMC condensin I complex, subunit D2)
- Phf6 (PHD finger protein 6)
- Pwwp2a (PWWP domain containing 2A)
- Rbbp7 (RB binding protein 7, chromatin remodeling factor)
- Rsf1 (remodeling and spacing factor 1)
- Spty2d1 (SPT2 chromatin protein domain containing 1)
- Yeats2 (YEATS domain containing 2)

Genes annotated directly: enables, ISS; ISO (9):
Ager Atrx Dnajc2 Glyr1 Grwd1 Pkn1 Prkcb Uhrf1 Uimc1

GO term: histone binding
Binding to a histone, any of a group of water-soluble proteins found in association with the DNA of eukaryotic or archaeal chromosomes. They are involved in the condensation and coiling of chromosomes during cell division and have also been implicated in gene regulation and DNA replication. They may be chemically modified (methylated, acetlyated and others) to regulate gene transcription.
Identifier: GO:0042393
Parent terms: is a protein binding
